Organism: Homo sapiens
Source: miEAA, NPInter precursor

microRNAs (2):
- hsa-mir-150
- hsa-mir-29c

microRNA set: NONHSAG034442
